# small molecule binding

Organism: Homo sapiens
Source: miEAA, miRPathDB GO Molecular function mature

microRNAs (57):
- hsa-let-7b-5p
- hsa-miR-1-3p
- hsa-miR-100-5p
- hsa-miR-101-3p
- hsa-miR-103a-3p
- hsa-miR-107
- hsa-miR-125a-5p
- hsa-miR-125b-5p
- hsa-miR-1296-5p
- hsa-miR-133b
- hsa-miR-145-5p
- hsa-miR-148a-3p
- hsa-miR-149-5p
- hsa-miR-155-5p
- hsa-miR-15a-5p
- hsa-miR-15b-5p
- hsa-miR-16-5p
- hsa-miR-181a-2-3p
- hsa-miR-186-5p
- hsa-miR-192-5p
- hsa-miR-193b-3p
- hsa-miR-195-5p
- hsa-miR-199a-5p
- hsa-miR-19a-3p
- hsa-miR-203a-3p
- hsa-miR-214-3p
- hsa-miR-215-5p
- hsa-miR-218-5p
- hsa-miR-221-3p
- hsa-miR-222-3p
- hsa-miR-26a-5p
- hsa-miR-30a-5p
- hsa-miR-324-3p
- hsa-miR-331-3p
- hsa-miR-34a-5p
- hsa-miR-34b-3p
- hsa-miR-361-5p
- hsa-miR-4278
- hsa-miR-451a
- hsa-miR-4529-5p
- hsa-miR-4682
- hsa-miR-484
- hsa-miR-497-5p
- hsa-miR-503-5p
- hsa-miR-518c-3p
- hsa-miR-615-3p
- hsa-miR-6716-3p
- hsa-miR-6758-3p
- hsa-miR-6774-3p
- hsa-miR-744-5p
- hsa-miR-7846-3p
- hsa-miR-877-3p
- hsa-miR-92a-3p
- hsa-miR-93-3p
- hsa-miR-96-5p
- hsa-miR-99a-5p
- hsa-miR-99b-5p
